# Utricle

Organism: Homo sapiens
Source: Enrichr library Jensen TISSUES
Set type: genes or proteins expressed in a tissue or cell type
Resource: http://tissues.jensenlab.org/

Genes (20):
ATOH1, DLX5, ESPN, FOXS1, HES5, HMG20B, HMX3, I6L893, NOX3, OC90, OSCAR, OTOL1, OTOP2, OTOP3, PAX2, POU4F3, PRDM7, RHNO1, SLC26A4, TECTB
